# sensitive to chlorpropham

Organism: Schizosaccharomyces pombe
Source: PomBase single-locus phenotype annotations

A phenotype observed in the vegetative growth phase of the life cycle in which cells show increased sensitivity to chlorpropham. Cells stop growing (and may die) at a concentration of chlorpropham that allows wild type cells to grow.

Genes whose perturbation gives this phenotype (8):
- bgs1 (primary septum and spore wall linear 1,3-beta-glucan synthase catalytic subunit Bgs1): cps1-12 (unknown, Not assayed or wild type, cell growth assay) PMID:1524835
- vps20 (ESCRT-III subunit protein VPS20): vps20delta (deletion, cell growth assay) PMID:29856841
- dot2 (ESCRT-II subunit protein Dot2): dot2delta (deletion, cell growth assay) PMID:29856841
- cps3 (zinc finger protein Cps3): cps3-81 (unknown, Not assayed or wild type, cell growth assay) PMID:1524835
- vps32 (ESCRT-III subunit protein Vps32): vps32delta (deletion, cell growth assay) PMID:29856841
- mor2 (morphogenesis protein Mor2): mor2-282 (nucleotide_mutation, Not assayed or wild type, cell growth assay) PMID:1524835
- act1 (actin): cps8-188 (amino_acid_mutation, Not assayed or wild type, cell growth assay) PMID:1524835
- vps36 (ESCRT-II subunit protein VPS36): vps36delta (deletion, cell growth assay) PMID:29856841

Identifier: FYPO:0000101
Synonyms: hypersensitive to chlorpropham; sensitive to chlorpropham during vegetative growth; sensitive to isopropyl N-3-chlorophenyl carbamate
Parent terms: is a increased sensitivity to chemical during vegetative growth
